Organism: Homo sapiens
Source: Probes & Drugs

Targets (16):
- DRD2 (dopamine receptor D2): agonist; biochemical pActivity 6.6; cellular pActivity 6.84
- ADRA2C (adrenoceptor alpha 2C): biochemical pActivity 5.92
- LMNA (lamin A/C): biochemical pActivity 6.75
- ADRA1D (adrenoceptor alpha 1D): biochemical pActivity 4.75
- ADRA2A (adrenoceptor alpha 2A): biochemical pActivity 5.92
- DRD3 (dopamine receptor D3): cellular pActivity 8.31
- DRD4 (dopamine receptor D4): biochemical pActivity 5.83; cellular pActivity 6.83
- ADRA2B (adrenoceptor alpha 2B): biochemical pActivity 5.92
- ADRA1B (adrenoceptor alpha 1B): biochemical pActivity 4.75
- HTR1A (5-hydroxytryptamine receptor 1A): biochemical pActivity 6.58; cellular pActivity 7.33
- AMPC: biochemical pActivity 5.3
- SIGMAR1 (sigma receptor chaperone 1): biochemical pActivity 7.63
- ADRA1A (adrenoceptor alpha 1A): biochemical pActivity 4.75
- HTR7 (5-hydroxytryptamine receptor 7): biochemical pActivity 5.99
- MAPT (microtubule associated protein tau): biochemical pActivity 5.1
- NFO: biochemical pActivity 5.0

Compound: [3H]7-OH-DPAT
